Organism: Rattus norvegicus
Source: Rat Genome Database disease ontology annotations
Evidence codes: ISO sequence orthology

Genes annotated directly (1):
- Opa3 (outer mitochondrial membrane lipid metabolism regulator OPA3): ISO from CTD; ISO from OMIM; ISO from ClinVar PMID:13703570

Disease: optic atrophy 3
An optic atrophy characterized by optic atrophy and cataract that has material basis in heterozygous mutation in the OPA3 gene on chromosome 19q13.32.
Identifier: DOID:0111433
Synonyms: ADOAC; autosomal dominant optic atrophy type 3; OPA3; OPA3, autosomal dominant; optic atrophy 3, autosomal dominant; optic atrophy 3 with cataract
Parent terms: is a autosomal dominant disease; is a cataract; is a Hereditary Optic Atrophies
